TG(18:1(11Z)/16:1(9Z)/20:3n6)
Homo sapiens, Harmonizome dataset HMDB Metabolites of Enzymes

Link: http://www.hmdb.ca/metabolites/HMDB49249
Set type: metabolite
Association: protein-metabolite associations by manual literature curation
Measurement: association by literature curation

Genes (34):
CPT2, CES1, CEL, PLB1, APOA4, PNLIPRP2, CPT1B, MOGAT2, APOE, MTTP, CPT1A, APOA5, LIPC, LIPE, APOC3, DGAT2, LIPG, PNPLA3, APOB, PNLIPRP1, LIPA, DGAT1, CETP, MGLL, MOGAT1,
SLC27A1, MOGAT3, PNPLA4, LPL, P4HB, CD36, LIPF, APOA1, PNLIP
